# glutamic-type peptidase activity

Organism: Mus musculus
Source: Gene Ontology annotations
Aspect: molecular function
Evidence codes: IDA direct assay

Catalysis of the hydrolysis of peptide bonds in a polypeptide chain by a mechanism involving a glutamate/glutamine catalytic dyad.

Genes annotated directly (1):
- Astl (astacin like metalloendopeptidase): enables, IDA PMID:22472438

Identifier: GO:0070002
Parent terms: is a peptidase activity
